Organism: Homo sapiens
Source: ChEA3 tissue library, lymphatic
Content: genes co-expressed with the factor in samples of this tissue

Co-expressed genes (300):
NAP1L1P2 VDAC1P4 CSTL1 RP11-618P17.4 KCNG4 DNAAF8 FADS6 EEF1A1P30 TGIF2-RAB5IF C20orf144 RPL26P19 CTC-329H14.1 PDILT FABP5P11 CBX3P9 RP11-326E7.1 RP11-46A10.6 CBX3P1 RP11-261C10.8 TBC1D3JP ZFYVE9P1 MPRIPP1 KRT8P31 RP11-536C10.12 TCEAL6
FTH1P11 UNC93B3 RP11-117N2.2 RP13-383K5.4 CRIPTOP5 CTD-2561J22.3 RP11-540D14.8 PUDPP2 OR14K1 THRAP3P1 MYL10 STMN1P1 RP11-397G5.2 RP11-472B18.1 AC068522.4 ATP8B5P HK2P1 RPL13AP25 POLR2CP1 IGHV1OR15-3 ADAM3A FTH1P10 RP11-100N21.1 MEMO1P1 FAM74A4
CTBP2P8 NPM1P39 TTC23L FTH1P12 RPL36AP48 WASF4P BUD13P1 HSP90AB3P RP11-228M15.1 MS4A6E FTH1P20 ACSBG2 RP11-329A14.1 RP11-216N14.7 CASP14 RP11-548H18.2 PMP2 RP4-635A23.4 MRO PRRG2 TUBBP2 SFT2D3 CLVS1 DISP1 RP11-548K23.11
PIH1D2 MAB21L1 TBX19 EIF3FP3 PSPN ADGRF3 AC073052.1 RP11-526A4.1 CCNP CTD-2026D20.3 IGHV3-62 HNRNPA3P6 TM2D1 CPEB3 ZDHHC8BP CEP76 SLC9B1 CTD-2647E9.1 U47924.6 IL6STP1 ELMOD1 H2BC19P AC108868.3 GPR22 C17orf67
NUDT17 ZNF20 ADAMTS20 RAB4B-EGLN2 RP5-877J2.1 SNURF MLANA LRFN1 PSORS1C1 SLC30A8 PCDHB11 SSR4P1 PKD2L1 RP11-887P2.3 DTWD2 PPM1E SLC27A1 GALK2 WDSUB1 IFI27L1 ZNF208 PABPC1P4 RP11-849F2.10 MORN3 ABRA
NPHP1 FPR2 PNPLA3 NPW TXNDC16 IMMP2L TAF9BP1 SPP2 CAPS2 FUT6 KCNK3 ZNF829 ASB16 TCAF1P1 MEGF10 PILRA CCDC162P IGKV3-7 MORF4L1P1 ICAM4 ANKUB1 MYRIP CH17-260O16.1 RALYL CNGA1
TMLHE KCNS1 SRR POLN ZNF614 DUSP8P5 RP11-32B5.1 BORCS6 ANKRD20A19P XXBAC-BPG248L24.12 RNF216P1 SHLD2P1 ZNF324B IGHV3-74 ROPN1L TRAPPC2 C19orf44 EIF4A1P5 PEX11G AC024592.12 CYP51A1P2 UNC5C JHY NOTO MED31
CTC-487M23.8 GABRA2 GNRHR2 ABHD17C VPS37C BOLA1 ISM1 TSPAN13 DAPP1 SNTG2 RBM48 RP11-490H24.5 RPL7P21 RASAL1 IMPA2 CCDC157 PABIR3 L3MBTL4 NAAA CRIPTOP6 NPY5R EVI5 RP11-80H18.3 FTH1P3 SYP
RRAGD ZNF319 DIRAS1 CRYZL1 C1orf216 CNTN3 C2orf42 TBC1D12 CDH19 USP27X RP4-539M6.19 CYP46A1 DMC1 PRND ZNF514 DNLZ ACYP1 USP42 GPER1 RCOR1 C3orf70 PDE4C LGMNP1 AD000671.6 RBMS3
DDI2 ANP32BP1 RP11-648O15.1 PTRH2 GCA GIGYF2 TBC1D22B CYP2D7 FASTKD4 SLC25A45 MRPS12 C2orf69 SOAT1 SPATA6 CD177P1 ATP6V1E1 TMEM200B CCDC178 ARHGAP12 LNX2 SLC35D4 CRIPAK SCD5 TMEM106A RP11-255H23.2
NLRP6 CH17-385C13.2 PCBD2 RAB29 YWHAZP3 TNFRSF10C TIMM22 RNF6 TMEM185A STX11 RIPK3 AKAP10 RNF24 ABHD14A-ACY1 ZFAND4 RAPSN NEDD8-MDP1 CTD-2319I12.10 AC004980.7 GPRASP3 DNM3 FCGR2A C1orf74 KTI12 CLEC4A
PTGES3P1 TEF LOXL3 ARL8A ZNF770 ACTL10 KCTD6 IMMP1L MS4A6A ADRB2 RPL23A PROCA1 AGTPBP1 NR2C2 ETV2 NUDT16L2P FRRS1 SULT1B1 CES4A FAM86EP STIMATE TAF8 SNX27 MAP1S RNLS

Transcription factor: ZNF835 (zinc finger protein 835)
